CFAP276 (Homo sapiens): relations recorded in curated interaction databases

CFAP276 interacts with KIF23 (BioGRID) [PMID 31586073].